Gene set: chondrosarcoma
Species: Homo sapiens
Database: Harmonizome dataset DISEASES Text-mining Gene-Disease Association Evidence Scores
Description: A slowly growing malignant neoplasm derived from cartilage cells, occurring most frequently in pelvic bones or near the ends of long bones, in middle-aged and old people. Most chondrosarcomas arise de novo, but some may develop in a preexisting benign cartilaginous lesion or in patients with ENCHONDROMATOSIS. (Stedman, 25th ed). A malignant mesenchymal tumor arising from cartilage-forming tissues involving the bones. It affects middle-aged to elderly adults, and the pelvic bones, ribs, shoulder girdle, and long bones are the most common sites of involvement. Most chondrosarcomas arise de novo, but some may develop in a preexisting benign cartilaginous lesion. (Experimental Factor Ontology, EFO_0000333)
Set type: disease
Association: gene-disease associations from automated text-mining of biomedical literature
Measurement: association by text-mining

Genes (348):
EWSR1, EXT2, NR4A3, EXT1, TAF15, ACAN, SOX9, GRID2IP, FMNL2, CNMD, IHH, FMNL1, DAAM2, TFG, FMNL3, FHDC1, DIAPH2, IDH1, COL2A1, TP53, FHOD1, MCRIP2, ENO2, DAAM1, TCF12,
MMP13, FAM86DP, DIAPH1, IDH2, CDC50CP, COL27A1, HEY1, MMP1, SRGAP1, NCOA2, YEATS2, CSAG2, CSAG3, CCN2, FMN2, PTHLH, FGF1, CSAG1, FNBP1, ARHGAP23, SPARC, ARHGAP12, MTAP, MDM2, FMN1,
CD99, DIAPH3, FLI1, ARHGAP10, GLI2, CHAD, CDKN2A, PAPSS2, FUS, MMP2, ARHGAP25, SYP, BAX, GLI1, CDC50A, ADAMTS3, MYOG, ARHGAP19, FNBP4, HS6ST3, SRGAP3, CREB3L2, SS18, ARHGAP4, COMP,
ADAMTSL1, CD44, ZFTA, ALPG, ALPP, ALPL, GMIP, GPR78, MAP3K5, ARHGAP15, PRPF40B, FGFR3, MB, CDK4, ARHGAP22, ARHGAP17, BCL2L1, AKT1, HAPLN1, ARHGAP20, NPM3, NUP107, ARHGAP9, PTCH1, DAP3,
CDC50B, CD34, B3GAT1, HS6ST2, ANKS1B, IFT88, MYOD1, PDCD5, BMP7, EPYC, AMBP, KRT8, M6PR, FGF2, RAI14, ARHGAP24, MAPKAP1, ETV5, CTAG1A, CCNB3, LGALS4, SMARCB1, ARHGAP21, MMP9, CTAG1B,
ALX1, BCAN, CDH19, ARHGAP5, DACT2, PARVB, ARHGAP6, DDIT3, CCN3, TGFB1, MOCS1, SRGAP2, RHOU, CD24, SMO, FN1, ADAMTS4, MATN1, HS6ST1, CCN4, EXTL2, MRTFB, STARD8, COL12A1, COL10A1,
CHST11, ARHGAP1, PDGFRA, PPP1CC, RUNX2, CDX1, COL11A2P1, COL11A2, FRS2, ARHGAP26, MMP14, DNM3, JUN, MTOR, LXN, CCN1, PCNA, KRT7, TFEC, SERPINH1, SWAP70, TNC, CCND1, NCAM1, TIMP2,
CALCB, YEATS4, CLTB, MET, DNER, SRC, PARD3, RACGAP1, PRAME, HSP90B1, EMILIN1, PDGFRB, APOBEC3B, SSX1, PLAU, ITM2B, BGN, EXTL1, LGALS7, HIF1A, FGF17, SIX3, FOXL1, PRRC2A, CALD1,
GFAP, CHGA, TNFSF10, CHN2, CTSS, CHN1, FZD8, FZD9, AGO2, RAB38, IGF1, HBA1, TRIP10, FZD5, HBA2, MCM6, TAS1R1, TNFAIP6, TANK, SULT2B1, MMP3, MMP12, ETV4, EIF2AK3, DCN,
BIN3, ADGRG1, CDC27, ZBTB7A, CDH4, ANGPTL2, PPARG, S100P, PDPN, GLB1, FGF8, VAMP8, DHRS9, FZD6, CHST3, CXCL12, PIK3R2, COL9A1, IKBKE, FZD2, CDH1, BGLAP, SFTPC, PRKCD, PPFIBP1,
ANXA5, NOTCH1, PAX7, CD1A, HSPA1A, E2F3, TNFRSF10B, NAB2, CELSR3, SDC2, NT5E, PROS2P, CTSB, ARHGAP18, TSN, TGFB3, INS, MMP19, CD68, VEGFA, CSPG4, PARD6A, FGF19, SULF2, IFI16,
PARVA, TIMP1, COL4A2, ID1, PRKG1, CHEK2, ILK, VCAN, PRKCZ, PLAGL1, OGA, MDK, BMP2, DAD1, RB1, INSC, CTAG2, NCAN, POT1, MIR96, RORA, EZR, ACVR2A, TGFBR3, F8,
CORIN, HDAC9, TES, FOS, NKX2-2, KRT6A, NDRG2, CLCN3, PLAG1, ETV1, KITLG, NR4A1, NAPSA, NR0B1, PIN1, PPARGC1A, TOP2A, NEFH, CREB1, TBP, CYP1A2, ACTA1, SOX10, FASN, MKI67,
MYH11, WT1, SIK1, VIM, PAX3, LYZ, LGR5, SRY, KRT20, ASS1, SCN2A, MFGE8, MIB1, STAT6, PTPRC, EZH2, NGFR, TGFBR2, CD4, DHFR, PTH, DKK1, GPC3
